GO term: Wnt signaling pathway, planar cell polarity pathway
Species: Danio rerio
Database: Gene Ontology annotations
Description: A type of non-canonical Wnt signaling pathway in which Wnt binding to its receptor on the surface of a target cell results in the activation small G proteins such as Rho, Rac, and Cdc42 which, in turn activate effectors, including C-Jun N-terminal kinase (JNK) and Rho kinase (Rok). The signaling ends with change in the transcription of target genes and/or reorganisation of the cytoskeleton.
Identifier: GO:0060071
Synonyms: PCP pathway; planar cell polarity pathway; Wnt receptor signaling pathway, planar cell polarity pathway; Wnt receptor signalling pathway, planar cell polarity pathway; Wnt-activated signaling pathway, planar cell polarity pathway
Parent terms: is a non-canonical Wnt signaling pathway
Aspect: biological process
Evidence codes: IBA biological aspect of ancestor; IDA direct assay; IEA electronic annotation; IGI genetic interaction; IMP mutant phenotype

Genes annotated directly (4):
- ryk (receptor like tyrosine kinase): involved in, IEA
- vangl2 (VANGL planar cell polarity protein 2): acts upstream of or within, IGI with ZFIN:ZDB-GENO-131003-4, ZFIN:ZDB-MRPHLNO-131003-5 PMID:23821037 | involved in, IMP PMID:11780127; IMP PMID:12105418; IBA
- rock2a (rho-associated, coiled-coil containing protein kinase 2a): acts upstream of or within, IMP (part of mediolateral intercalation) PMID:12062050
- adgra3 (adhesion G protein-coupled receptor A3): acts upstream of or within, IDA (part of axis elongation) PMID:23821037
